microRNA set: mir-327
Organism: Rattus norvegicus
Source: miEAA, miRBase Family precursor

microRNAs (1):
rno-mir-327
